Set: Degeneration of lumbar intervertebral disc
Species: Homo sapiens
Database: Enrichr library DisGeNET
Set type: genes associated with a disease
Resource: https://www.disgenet.org

Genes (17):
GDF5, ASPN, CHST3, PRKN, TSLP, COL9A2, GPC6, IL1A, FGFR3, ADAMTS5, HIF1A, SIRT1, CSMD1, FGFR1, MMP13, CILP, IL1B
